# inflammatory bowel disease 10

Organism: Rattus norvegicus
Source: Rat Genome Database disease ontology annotations
Evidence codes: ISO sequence orthology; ISS sequence or structural similarity

An inflammatory bowel disease that has material basis in variation in the ATG16L1 gene on chromosome 2q37.

Genes annotated directly (1):
- Atg16l1 (autophagy related 16-like 1): ISO from CTD; ISO from OMIM; ISO from ClinVar PMID:25741868; 1 more

Identifier: DOID:0110885
Synonyms: ATG16L1-RELATED CONDITION; IBD10; inflammatory bowel disease (Crohn disease) 10
Parent terms: is a monogenic disease; is a inflammatory bowel disease
